Congenital Heart Defects, Multiple Types, 5
Rattus norvegicus, Rat Genome Database disease ontology annotations

Identifier: DOID:9009140
Synonyms: CHTD5; GATA5-RELATED CONDITION; multiple types of congenital heart defects 5
Parent terms: is a Congenital Heart Defects, Multiple Types
Evidence codes: ISO sequence orthology

Genes annotated directly (1):
- Gata5 (GATA binding protein 5): ISO from OMIM; ISO from ClinVar PMID:22641149
